Disease: D-2-hydroxyglutaric aciduria
Species: Xenopus laevis
Database: Alliance of Genome Resources disease annotations
Description: An 2-hydroxyglutaric aciduria that involves developmental delay, seizures, weak muscle tone (hypotonia), and abnormalities in the largest part of the brain (the cerebrum), which controls many important functions such as muscle movement, speech, vision, thinking, emotion, and memory.
Identifier: DOID:0050575
Synonyms: D-2-alpha hydroxyglutaric aciduria; D2HGA
Parent terms: is a 2-hydroxyglutaric aciduria
Child terms with annotated genes: D-2-hydroxyglutaric aciduria 1 (1); D-2-hydroxyglutaric aciduria 2 (2)
Evidence codes: IEA electronic annotation

Associated genes (2):
- idh2.L (isocitrate dehydrogenase 2 (NADP+), mitochondrial L homeolog): implicated via orthology, IEA based on IDH2 (Hsa)
- idh2.S (isocitrate dehydrogenase 2 (NADP+), mitochondrial S homeolog): implicated via orthology, IEA based on IDH2 (Hsa)

Further genes annotated to more specific terms (1):
- d2hgdh.S (D-2-hydroxyglutarate dehydrogenase S homeolog)
